Cell type: Basal epithelial progenitor cell, Endometrium, Endometrial Cancer
Species: Homo sapiens
Database: CellMarker 2.0
Papers: Targeting cancer stem cell signature gene SMOC-2 Overcomes chemoresistance and inhibits cell proliferation of endometrial carcinoma. EBioMedicine 2019 (PMID 30594556)
Tissue: Endometrium
Condition: Endometrial Cancer

Marker genes (1):
- FUT4 (fucosyltransferase 4): reported as CD15; experiment (PMID 30594556)
